Organism: Mus musculus
Source: Mouse Genome Informatics, Mammalian Phenotype annotations of single-gene genotypes

Genes whose perturbation gives this phenotype (1):
- Mpzl3 (myelin protein zero-like 3): Mpzl3<tm1(KOMP)Mbp>/Mpzl3<tm1(KOMP)Mbp> PMID:24531688

Phenotype: seborrheic dermatitis
an inflammatory skin condition that causes flaky, white to yellowish scales to form on oily areas such as the scalp or inside the ear, with or without reddened skin
Identifier: MP:0009792
Parent terms: is a dermatitis
